Set: axoneme
Species: Homo sapiens
Database: Harmonizome dataset COMPARTMENTS Text-mining Protein Localization Evidence Scores
Description: The bundle of microtubules and associated proteins that forms the core of cilia (also called flagella) in eukaryotic cells and is responsible for their movements. (Gene Ontology, GO_0005930)
Set type: cellular component
Association: protein-cellular component associations from automated text-mining of biomedical literature
Measurement: association by text-mining

Genes (410):
DNAH9, SERPINE2, DNAH5, ODF1, SPAG6, IFT88, DYNC1H1, DYNC2H1, IFT172, DNAH12, DNAH14, COA8, IFT20, IFT52, DNAI1, IFT57, TUBA1A, RSPH4A, KIF3A, IFT27, IFT140, DNAI2, IFT46, WDR19, SNX1,
ODF2, ARL13B, IFT81, SNX2, IFT25, IFT80, FOXJ1, IGHV1-2, RSPH6A, DRC4, IFT74, SPAG16, KIF17, DYNC2LI1, DNAH11, SPAG4, DRC2, RSPH1, TEKT2, PACRG, DNALI1, HYDIN, CIMAP1A, AKAP14, SPEF2,
IQCB1, TTLL6, SNX6, ODAD2, CCDC39, SHH, ODAD4, ANXA7, TEKT4, SNX5, CALM2, CALM3, CALM1, IFT22, SPATA18, DYNC2I2, ARPC4, GLI3, TULP3, CCDC40, SMO, IFT54, DYNLT2, DYNLL1, DNAH10,
BBS7, TEKT3, VPS29, DNAAF11, ODAD1, RPGR, B9D2, RSPH9, SNX4, TCTN1, CEP41, TTL, GLI2, TTBK2, TPGS1, KIF3B, DGAT2L6, ODAD3, BBS4, SNX9, SNX10, DNAH8, DNAJB13, SNX3, AKAP4,
TTLL1, TTLL8, TTC8, CEP164, MKS1, RPGRIP1, PPP1R7, TEKT1, TCTN2, DNAAF5, IFT56, DNAAF1, BBS2, NME8, IFT122, SNX27, RAB8A, AKAP3, TUBD1, CC2D2A, MSH6, IFT38, LCA5, NPHP4, PHF12,
BBS1, RFX3, AGTPBP1, TTLL5, NSUN7, GLI1, VPS35, B9D1, TXNDC2, RAB23, DYNC1I2, TTLL9, ODF4, NPHP1, PRTN3, CEP290, DNAAF2, SPAG17, CFAP97, C2CD3, PKD2, IPPK, SPAG5, WDR35, RSPH3,
DYNLT1, FUZ, MIA2, INVS, TRIP11, TMEM216, KLC3, DYNC2I1, ANKMY2, VDAC2, SNX14, DNAL4, CEP97, PLEKHN1, DNAAF19, IFT43, MS4A8, CCDC93, CCDC22, TSLIG3A, SNX16, DNAAF4, RP1, DNAH1, IFT70B,
FSCB, SNX15, MGAM, KCTD17, SNX8, C1D, ROPN1L, DNAL1, BBS5, TMEM67, CFAP161, MAP4, KIF27, GSTM5, ARL6, TTLL10, SNX22, PTCH1, SSTR3, DAW1, SUFU, WRNIP1, NEK1, BRWD1, CETN3,
SSNA1, RP1L1, VANGL2, NME3, GPR161, CSPP1, HSPB9, CNTLN, NME4, TBCEL, SPEF1, ADCY10, MNS1, ROPN1, TUBA4A, SNX21, TXN, GAPDHS, DNAH7, EFHC1, TUB, FRMD6, DRC9, DRC7, IGF2R,
SNX11, KATNA1, AMPH, POTEI, ARMC3, TRAPPC3, CEP135, FGGY, ACT, TBC1D32, POTEF, MARK4, SMCP, FNDC3A, TTLL4, TMEM190, ZMYND10, NME2, SPA17, DPY30, OFD1, TTC29, KIF7, SPZ1, FILIP1L,
PTMS, PCNT, NIN, SNX13, CETN1, CD79A, HYLS1, NME5, AKAP1, ACTG2, PLA2G3, WHRN, CAPN12, RFX1, DPCD, HSPB7, PRPH2, ARL3, VPS72, VDAC3, PTX4, GSDME, LDB3, CABIN1, PTCHD3,
MAP6D1, BPI, ACTA2, MAP2, MEIG1, RHO, ZNF77, PITX2, DLGAP4, CELSR3, SNX17, STIL, OSTC, CST8, RAB3C, HTR2B, NAT14, SNX12, ZP4, NRDC, SNX25, BASP1, TTC21B, TARS1, PRNT,
TTLL7, RPGRIP1L, CAPZA3, GDF1, CATSPER1, NEK11, CEP162, KIF6, TBC1D5, RAB3B, MYO7A, TMEM131, RTRAF, NEDD9, PPP1R16A, CEP83, DENND5A, TMTC1, TRAPPC8, GUCY2C, HSPB3, SNX31, HAVCR1, MAPRE1, POLL,
PDP1, NPR1, CCNY, ROS1, CD177, SNX19, ADIG, CNGB1, PPL, NUBP1, CNGA4, GLRX3, AK1, PKD1, MAK, DGCR8, KIAA0586, MAPT, TBCC, CDC34, GOLGB1, TNPO1, DNAJB1, SEPTIN7, CEP70,
NME7, MARCHF7, ZP2, CILK1, GAPDH, DISC1, AK2, EVC2, ATMIN, EPGN, PALS1, RP2, SNX33, DYNLL2, MTR, TNS3, DCTN1, PXK, ENTPD2, PLCH2, HSPA4, PRKAR2B, MADCAM1, ACTB, MYO1B,
CKS2, PRMT1, ADCY2, CNGA2, ACTG1, RMND5A, CRYGD, MIF, LEFTY1, OAZ2, PPT2, USH1G, CCT6A, ELSPBP1, HSPB2, ARFIP2, PACSIN3, RAB3D, EEA1, CETN2, OAZ3, PLEKHB1, KRT9, DROSHA, CSN1S1,
HIF3A, ZPBP, EVC, PRICKLE1, SPOP, PRSS58, AURKA, IL13, KCNJ9, MPO
